# regulation of mitochondrial depolarization

Organism: Bos taurus
Source: Gene Ontology annotations
Aspect: biological process
Evidence codes: IEA electronic annotation

Any process that modulates the frequency, rate or extent of the change in the membrane potential of the mitochondria from negative to positive.

Genes annotated directly (1):
- LRRK2 (leucine rich repeat kinase 2): involved in, IEA

Further genes annotated to more specific terms (5):
SRC ALB MYOC IFI6 MLLT11

Identifier: GO:0051900
Parent terms: is a regulation of membrane depolarization; is a regulation of mitochondrial membrane potential
Regulates: regulates mitochondrial depolarization
Child terms with annotated genes: positive regulation of mitochondrial depolarization (2); negative regulation of mitochondrial depolarization (3)
